# decreased bone mineral density

Organism: Mus musculus (genes given as human orthologs)
Source: Harmonizome dataset MPO Gene-Phenotype Associations
Set type: phenotype
Association: gene-phenotype associations from phenotyping studies of knockout mice
Measurement: association by various assays depending on phenotype

Osteopenia refers to a reduction in bone mineral density (BMD) below normal peak BMD but not low enough to be classified as osteoporosis. According to the WHO, osteopenia is characterized by a value of BMD more than 1 standard deviation below the young adult mean, but less than 2 standard deviations below this value. (Human Phenotype Ontology, HP_0000938)

Genes (188):
DLL1, KCNJ16, TP53, DNM3OS, CREB3L1, GNA11, LIN28A, FSHR, COL2A1, IFNB1, GHRHR, SMS, EWSR1, INS, MECOM, ELMOD1, PTPN6, UBE3B, BBS5, FLNB, ATP6V0A4, KITLG, QRFPR, GPRC6A, VDR,
INPP5D, CRH, RNASE10, APOBEC2, FGF2, FOSL2, LRP5, COL1A1, CISD2, IBSP, PHOSPHO1, JAK1, DKK2, FARSA, CLEC2D, MGP, CD40, CLDN18, GRIN2D, CHSY1, PRLR, FBXO11, GHR, TRAM2, EGR1,
ESR2, OSTM1, NR1H4, THRA, PARL, NSUN2, CD40LG, BMP7, RNF169, WWOX, CCN2, SLC3A1, LRP6, BACH2, HP1BP3, SLC25A21, UMOD, PRKAR1A, LMNA, BDKRB2, ITGB2, PHEX, BRPF1, KLF10, MMP2,
SLC39A14, SMN1, ATF4, DEF6, SFRP1, TRPS1, ARHGAP1, ADIPOQ, GRM1, PRSS50, SIRT6, SACK1G, MIGA2, MMP14, IFNAR1, BAZ1B, SLC20A2, IGF2, ABCB4, DUOX2, FBN1, NBEAL2, RGN, CTNS, PLS3,
FZD9, SLC38A10, COL1A2, EYA3, USP1, TWSG1, SERINC3, IAPP, POSTN, IGHM, GNAS, RASSF2, IRF9, SMPD3, PRDM5, PTHLH, PPIB, IL6, GALC, SH3BP2, CD68, FAM20C, MGAT2, NCOA1, SLC12A1,
ZMPSTE24, CHAD, PEX2, TNFRSF11B, ASPA, RPS6KA3, ENPP1, FBLIM1, CNOT3, SMAD3, SPARC, NOS3, NHERF1, CASP3, PIP4K2B, PKD1, BMP5, CASR, GJA1, KL, SH3PXD2B, NELL1, CDO1, LAMC2, FGF23,
EBF2, HELLS, MYO6, TNIK, PYY, CLSTN3, EFEMP1, ALPL, PRMT3, KMT5B, ZDHHC13, FHL2, GNPTAB, SLC30A5, ALG13, FGFR3, SLC40A1, ESR1, HNF1A, INPP4B, NLRP3, FTO, ZCCHC14, SLC39A13, BBX,
ID1, CYP27B1, CYP19A1, ANKRD11, ERCC1, LIFR, DEGS1, CUL7, SFRP2, MSX2, PARVB, ERCC2, IRS1

Link: http://www.informatics.jax.org/searches/Phat.cgi?id=MP:0000063
